microRNA set: MAT2B
Species: Homo sapiens
Database: miEAA, NPInter precursor

microRNAs (2):
- hsa-mir-421
- hsa-mir-6807
